# Severe early-onset obesity

Organism: Homo sapiens
Source: PanelApp Australia gene panels (green: diagnostic grade; amber: borderline; red: low evidence)

This panel contains genes associated with syndromic and non-syndromic causes of severe, early-onset obesity (weight >3 standard deviations above the mean, with onset before the age of 5 years). If other growth parameters are affected, please consider the Overgrowth and the Macrocephaly_Megalencephaly panels.

Genes on the panel (63):
- BBS2 (Bardet-Biedl syndrome 2): green, (biallelic; Bardet-Biedl syndrome 2, MIM# 615981) PMID:11567139 PMID:16823392
- AGRP (agouti related neuropeptide): red, (monoallelic; {Leanness, inherited} 601665; {Obesity, late-onset} 601665) PMID:41680086
- BBS10 (Bardet-Biedl syndrome 10): green, (biallelic; Bardet-Biedl syndrome 10, MIM# 615987) PMID:16582908 PMID:19252258
- CEP164 (centrosomal protein 164): green, (biallelic; Bardet-Biedl syndrome) PMID:34132027 PMID:34013113
- SCAPER (S-phase cyclin A associated protein in the ER): green, (biallelic; Intellectual developmental disorder and retinitis pigmentosa, OMIM #618195; Bardet-Biedl syndrome) PMID:30723319 PMID:28794130
- ALMS1 (ALMS1 centrosome and basal body associated protein): green, (biallelic; Alstrom syndrome, OMIM:203800)
- SREK1 (splicing regulatory glutamic acid and lysine rich protein 1): amber, (biallelic; Prader-Willi-like syndrome, SREK1-related MONDO:0008300) PMID:40549565
- IFT74 (intraflagellar transport 74): green, (biallelic; Bardet-Biedl syndrome 20, MIM# 617119) PMID:27486776 PMID:32144365
- LEPR (leptin receptor): green, (biallelic; Obesity, morbid, due to leptin receptor deficiency, OMIM:614963) PMID:24611737 PMID:27225180
- APBA1 (amyloid beta precursor protein binding family A member 1): amber, (monoallelic; Obesity disorder, MONDO:0011122, APBA1-related) PMID:42018264
- BSN (bassoon presynaptic cytomatrix protein): green, (monoallelic; Neurodevelopmental disorder (MONDO:0700092), BSN-related) PMID:40393460
- CELF4 (CUGBP Elav-like family member 4): green, (monoallelic; Neurodevelopmental disorder, MONDO:0700092, CELF4-related) PMID:40108438
- MKS1 (MKS transition zone complex subunit 1): green, (biallelic; Bardet-Biedl syndrome 13, MIM# 615990; MONDO:0014441) PMID:18327255 PMID:24608809
- MKKS (MKKS centrosomal shuttling protein): green, (biallelic; Bardet-Biedl syndrome 6, OMIM:605231; Obesity) PMID:10973251
- KIDINS220 (kinase D interacting substrate 220): green, (monoallelic; Spastic paraplegia, intellectual disability, nystagmus, and obesity, OMIM:617296) PMID:27005418 PMID:29667355
- TTC8 (tetratricopeptide repeat domain 8): green, (biallelic; Bardet-Biedl syndrome 8, MIM# 615985) PMID:14520415 PMID:19797195
- PPARG (peroxisome proliferator activated receptor gamma): red, (monoallelic; Obesity, severe, MIM#601665) PMID:9425261 PMID:9753710
- NCOA1 (nuclear receptor coactivator 1): amber, (monoallelic; Inherited obesity, MONDO:0019182, NCOA1-related) PMID:35137184 PMID:30979869
- CEP290 (centrosomal protein 290): green, (biallelic; Bardet-Biedl syndrome 14, MIM# 615991) PMID:18327255 PMID:23943788
- MC4R (melanocortin 4 receptor): green, (both monoallelic and biallelic (but biallelic mutations cause a more severe disease form); Obesity (BMIQ20) MIM#618406) PMID:12646665 PMID:34238466
- PGM2L1 (phosphoglucomutase 2 like 1): green, (biallelic; Neurodevelopmental disorder; obesity) PMID:33979636
- INPP5E (inositol polyphosphate-5-phosphatase E): amber, (biallelic; Mental retardation, truncal obesity, retinal dystrophy, and micropenis, OMIM:610156) PMID:31173343 PMID:19668215
- SDCCAG8 (SHH signaling and ciliogenesis regulator SDCCAG8): green, (biallelic; Bardet-Biedl syndrome 16, MIM# 615993; MONDO:0014444) PMID:20835237 PMID:22626039
- LRRC7 (leucine rich repeat containing 7): green, (monoallelic; Intellectual developmental disorder, autosomal dominant 77, MIM# 621415) PMID:39256359
- CEP19 (centrosomal protein 19): amber, (biallelic; Morbid obesity and spermatogenic failure, OMIM:615703; Bardet Biedl syndrome) PMID:24268657 PMID:29127258
- MC3R (melanocortin 3 receptor): amber, (monoallelic; {Obesity, severe, susceptibility to, BMIQ9} 602025) PMID:39462520 PMID:37820740
- ARL6 (ARF like GTPase 6): green, (biallelic; Bardet-Biedl syndrome 3, MIM# 600151) PMID:15258860 PMID:32361989
- BBS1 (Bardet-Biedl syndrome 1): green, (biallelic; Bardet-Biedl syndrome 1 OMIM:209900; MONDO:0008854) PMID:20177705
- ADCY3 (adenylate cyclase 3): green, (biallelic; {Obesity, susceptibility to, BMIQ19} MIM#617885) PMID:11055432 PMID:29311636
- BDNF (brain derived neurotrophic factor): amber, (monoallelic; Obesity disorder, MONDO:0011122, BDNF-related) PMID:41680086 PMID:37329217
- BBS9 (Bardet-Biedl syndrome 9): green, (biallelic; Bardet-Biedl syndrome 9, MIM#615986) PMID:16380913 PMID:22353939
- VPS13B (vacuolar protein sorting 13 homolog B): green, (biallelic; Cohen syndrome MIM#216550) PMID:30473963
- SIM1 (SIM bHLH transcription factor 1): green, (monoallelic; congenital obesity; Prader-Willi-like syndrome) PMID:24097297 PMID:25805767
- PHIP (PHIP subunit of CUL4-Ring ligase complex): green, (monoallelic; Chung-Jansen syndrome 617991) PMID:27900362 PMID:31167805
- PHF6 (PHD finger protein 6): green, (x-linked; Borjeson-Forssman-Lehmann syndrome, OMIM:301900) PMID:32399860
- CPE (carboxypeptidase E): green, (biallelic; BDV syndrome, MIM# 619326; Intellectual developmental disorder and hypogonadotropic hypogonadism) PMID:15870393 PMID:34383079
- PCSK1 (proprotein convertase subtilisin/kexin type 1): green, (biallelic; Obesity with impaired prohormone processing MIM#600955) PMID:30383237
- BBS5 (Bardet-Biedl syndrome 5): green, (biallelic; Bardet-Biedl syndrome 5, MIM#615983; MONDO:0014434) PMID:19252258 PMID:15137946
- LEP (leptin): green, (biallelic; Obesity, morbid, due to leptin deficiency, OMIM:614962) PMID:9202122 PMID:12393845
- IFT27 (intraflagellar transport 27): green, (biallelic; Bardet-Biedl syndrome 19, MIM#615996) PMID:24488770 PMID:30761183
- IFT172 (intraflagellar transport 172): green, (biallelic; Bardet-Biedl syndrome 20, MIM# 619471) PMID:30761183 PMID:26763875
- MYT1L (myelin transcription factor 1 like): green, (monoallelic; Mental retardation, autosomal dominant 39, MIM# 616521; Obesity) PMID:25232846 PMID:21990140
- TRIM32 (tripartite motif containing 32): red, (biallelic; Bardet-Biedl syndrome 11, MIM# 615988) PMID:16606853
- WDPCP (WD repeat containing planar cell polarity effector): red, (biallelic; Bardet-Biedl syndrome 15, MIM# 615992) PMID:20671153 PMID:25427950
- AKR1C2 (aldo-keto reductase family 1 member C2): red, (unknown; Obesity) PMID:33675863 PMID:25322899
- KSR2 (kinase suppressor of ras 2): red, (other; obesity) PMID:29273807
- SH2B1 (SH2B adaptor protein 1): green, (monoallelic; Severe early-onset obesity-insulin resistance syndrome due to SH2B1 deficiency, MONDO:0017994) PMID:37329217 PMID:31439647
- LZTFL1 (leucine zipper transcription factor like 1): green, (biallelic; Bardet-Biedl syndrome 17 (MIM#615994)) PMID:22510444 PMID:23692385
- HTR2C (5-hydroxytryptamine receptor 2C): green, (monoallelic; Obesity disorder, MONDO:0011122, HTR2C-related) PMID:36536256
- NTRK2 (neurotrophic receptor tyrosine kinase 2): green, (monoallelic; Obesity, hyperphagia, and developmental delay, OMIM:613886) PMID:27884935 PMID:29100083
- CFAP418 (cilia and flagella associated protein 418): amber, (biallelic; Bardet-Biedl syndrome 21, MIM#617406) PMID:27008867 PMID:26854863
- NR0B2 (nuclear receptor subfamily 0 group B member 2): red, (monoallelic; Obesity, mild, early-onset MIM#601665) PMID:11136233 PMID:15459958
- BBS4 (Bardet-Biedl syndrome 4): green, (biallelic; Bardet-Biedl syndrome 4, MIM#615982) PMID:12016587 PMID:11381270
- POMC (proopiomelanocortin): green, (biallelic; {Obesity, early-onset, susceptibility to}, OMIM:601665; Obesity, adrenal insufficiency, and red hair due to POMC deficiency, OMIM:609734) PMID:33666293
- OTP (orthopedia homeobox): amber, (monoallelic; Obesity disorder, MONDO:0011122, OTP-related) PMID:39813316 PMID:29107289
- MAGEL2 (MAGE family member L2): green, (monoallelic; Schaaf-Yang syndrome, MIM# 615547; Obesity) PMID:30238631 PMID:24076603
- GNAS (GNAS complex locus): green, (monoallelic; Pseudohypoparathyroidism Ia, MIM# 103580; Pseudohypoparathyroidism Ic, MIM# 612462) PMID:28663568 PMID:28453643
- TUB (TUB bipartite transcription factor): amber, (biallelic; Retinal dystrophy and obesity, MIM# 616188) PMID:16443771 PMID:22618246
- BBS12 (Bardet-Biedl syndrome 12): green, (biallelic; Bardet-Biedl syndrome 12, MIM# 615989) PMID:19797195 PMID:29633607
- BBIP1 (BBSome interacting protein 1): green, (biallelic; Bardet-Biedl syndrome 18, MIM#615995) PMID:24026985 PMID:32055034
- BBS7 (Bardet-Biedl syndrome 7): green, (biallelic; Bardet-Biedl syndrome 7, MIM# 615984) PMID:12567324 PMID:21937992
- MRAP2 (melanocortin 2 receptor accessory protein 2): green, (monoallelic; Susceptibility to obesity, MIM#615457) PMID:40822950 PMID:39574659
- ACBD6 (acyl-CoA binding domain containing 6): amber, (biallelic; Neurodevelopmental disorder with progressive movement abnormalities, MIM# 620785) PMID:36457943 PMID:21937992

Parent terms: is a Endocrine disorders
